# negative regulation of chondrocyte proliferation

Organism: Sus scrofa
Source: Gene Ontology annotations
Aspect: biological process
Evidence codes: IEA electronic annotation

Any process that stops, prevents, or reduces the frequency, rate or extent of the multiplication or reproduction of chondrocytes by cell division, resulting in the expansion of their population. A chondrocyte is a polymorphic cell that forms cartilage.

Genes annotated directly (2):
- SMAD7 (SMAD family member 7): involved in, IEA
- CCN3 (cellular communication network factor 3): involved in, IEA

Identifier: GO:1902731
Synonyms: down regulation of cartilage cell proliferation; down regulation of chondrocyte cell proliferation; down regulation of chondrocyte proliferation; down-regulation of cartilage cell proliferation; down-regulation of chondrocyte cell proliferation; down-regulation of chondrocyte proliferation
Parent terms: is a negative regulation of cell population proliferation
Regulates: negatively regulates chondrocyte proliferation
